GO term: MutLbeta complex binding
Species: Mus musculus
Database: Gene Ontology annotations
Description: Binding to a MutLbeta mismatch repair complex.
Identifier: GO:0032406
Parent terms: is a mismatch repair complex binding
Aspect: molecular function
Evidence codes: IEA electronic annotation; ISO sequence orthology

Genes annotated directly (2):
- Mcm8 (minichromosome maintenance 8 homologous recombination repair factor): enables, IEA; ISO
- Mcm9 (minichromosome maintenance 9 homologous recombination repair factor): enables, IEA; ISO
